Squamous cell carcinoma esophageal
Homo sapiens, miEAA, MNDR precursor

microRNAs (44):
- hsa-mir-100
- hsa-mir-10a
- hsa-mir-125a
- hsa-mir-129-2
- hsa-mir-133a-1
- hsa-mir-133a-2
- hsa-mir-133b
- hsa-mir-139
- hsa-mir-142
- hsa-mir-145
- hsa-mir-146a
- hsa-mir-146b
- hsa-mir-148a
- hsa-mir-17
- hsa-mir-18a
- hsa-mir-193a
- hsa-mir-194-1
- hsa-mir-195
- hsa-mir-196a-2
- hsa-mir-19a
- hsa-mir-200b
- hsa-mir-203a
- hsa-mir-205
- hsa-mir-21
- hsa-mir-210
- hsa-mir-223
- hsa-mir-25
- hsa-mir-26a-1
- hsa-mir-27a
- hsa-mir-296
- hsa-mir-29c
- hsa-mir-302b
- hsa-mir-30a
- hsa-mir-31
- hsa-mir-337
- hsa-mir-338
- hsa-mir-34a
- hsa-mir-34b
- hsa-mir-34c
- hsa-mir-375
- hsa-mir-423
- hsa-mir-483
- hsa-mir-499a
- hsa-mir-655
